RGS
Homo sapiens, Enrichr library Pfam InterPro Domains

Set type: genes whose proteins contain a domain or belong to a family
Resource: ftp://ftp.ebi.ac.uk/pub/databases/interpro/

Genes (29):
- GRK2 (G protein-coupled receptor kinase 2)
- RGS17 (regulator of G protein signaling 17)
- AXIN1 (axin 1)
- RGS1 (regulator of G protein signaling 1)
- RGS20 (regulator of G protein signaling 20)
- RGS10 (regulator of G protein signaling 10)
- RGS2 (regulator of G protein signaling 2)
- RGS5 (regulator of G protein signaling 5)
- RGS16 (regulator of G protein signaling 16)
- SNX13 (sorting nexin 13)
- GRK4 (G protein-coupled receptor kinase 4)
- RGS12 (regulator of G protein signaling 12)
- RGS21 (regulator of G protein signaling 21)
- AXIN2 (axin 2)
- GRK3 (G protein-coupled receptor kinase 3)
- IPR000342
- GRK7 (G protein-coupled receptor kinase 7)
- RGS8 (regulator of G protein signaling 8)
- RGS3 (regulator of G protein signaling 3)
- GRK1 (G protein-coupled receptor kinase 1)
- RGS9 (regulator of G protein signaling 9)
- RGS19 (regulator of G protein signaling 19)
- RGS18 (regulator of G protein signaling 18)
- GRK5 (G protein-coupled receptor kinase 5)
- RGS13 (regulator of G protein signaling 13)
- RGS11 (regulator of G protein signaling 11)
- RGS4 (regulator of G protein signaling 4)
- RGS14 (regulator of G protein signaling 14)
- GRK6 (G protein-coupled receptor kinase 6)
